Organism: Homo sapiens
Source: ChEA3, ENCODE ChIP-seq library
Content: genes bound by the factor in one ENCODE ChIP-seq experiment

Putative targets (1876):
GINS1, DIMT1, GBA1LP, ZFYVE1, VSIG10, DBI, TFIP11, RNU12, ABCB8, RBM3, RPL39, TKFC, VPS72, ACYP1, CENPW, ZNF780B, MEAK7, CHMP6, SLC75A1, UTP20, ATP6V1D, PRPF38B, RICTOR, MTX3, SPHK2,
CWC15, RIN3, YME1L1, OVCA2, ALAD, OTUD6B, FAM86C2P, SLC25A20, ICE2, NAT10, ATXN2L, GAK, PMPCB, TSFM, RPS10-NUDT3, SMARCD1, TMEM179B, CUEDC1, NDUFAF1, HM13, PEX19, CWC25, WDR25, ARF6, BLZF1,
ARPC1A, GTF2H2C, SCARNA2, BBS10, C1QBP, SCRN2, PMPCA, YWHAB, CHMP1B, ATP6V0E1, GGT7, ZNF267, GTF2A2, MAGOH, SUCLG1, CCT2, PGAP2, TPK1, WASHC5, ZFPL1, ZNF605, ECD, AFTPH, SACK1D, AP3B1,
COG4, TXNDC9, YWHAZ, PSMG3, SPTLC2, GINS4, ZNF274, PRKAR2A, GPALPP1, EIF3M, STK11IP, CDK9, RPL37, SDHAF1, ACOX3, COQ9, MAGEF1, SNX3, FUCA1, GLE1, SYS1-DBNDD2, DHX36, POLL, TRAPPC11, POGLUT2,
GET4, MRPL43, TRMT10C, CDC123, SRBD1, PDS5A, S100PBP, TRUB1, MED27, RWDD2B, RPL12, ABCD4, GFM2, OXR1, ADPRS, SMARCD3, ZC3H15, SS18L2, RSBN1, PAFAH1B2, PSMC1, OGFR, TUBGCP3, GSTM4, UHRF2,
ATG16L1, BTF3, BLCAP, DYM, SSR1, DNAL1, CEP20, MINDY3, ZNF484, ZNF689, SENP5, CDC42, ZNF276, C2CD3, KARS1, SCO1, ERLIN2, SMG6, COPG1, SPOP, RNF216P1, PAFAH2, CASC2, JAGN1, PIGH,
NEK8, TMBIM6, UBA7, NEK5, GUF1, SYMPK, ARHGEF1, NEURL2, STAT6, PRDM10-DT, MAF1, NSL1, GM2A, FKBP8, RAB40C, PSMC3, LCAT, MIR1181, PDSS1, MIGA1, ZNF207, DPP3, NDUFB7, CDC37L1, RNF166,
ME2, ZNF585A, DCAF10, TMEM79, XTBD1, ZNF354B, TYW3, SLC35D2, RPL36A, AFG2A, PEX26, CACYBP, GPBP1, CALR3, RHOT2, GFM1, ANKRD34A, RSAD1, VAMP3, CFAP36, ATP5PD, TSHZ1, ORAI3, NKAPP1, RPS6KC1,
ZNF233, HUS1, HPS4, ABAT, HNRNPR, CTSC, DNAL4, TRIM11, ATXN7L3B, TBC1D9B, ZNF845, ZNF519, FBXL18, ZNF148, GNPAT, MTF1, CCDC25, ZNF548, MAPK1IP1L, TYSND1, SNIP1, NOL9, CNST, ZDHHC7, APTX,
A2M, BBS4, DHRS13, GDAP2, APOF, TMEM150A, CEP120, DCAF7, ATXN1L, VPS37B, UBE2V1, RIDA, TUSC2, POLRMT, THAP6, CCDC117, EXOC2, TMEM234, TNKS2, SELENOK, BTG3, MED15, ZNF34, NAGPA, GFUS,
PIGL, ZBTB11, GET3, RER1, COMT, RAD54L, ZNF451, MRPL37, RIN1, ZNF107, ZNF7, NPM3, CUEDC2, ATP6V1C1, CXADR, MRPL50, PPIB, LIPA, ZCCHC9, RCC1, RAD50, TMEM184C, SWT1, TRMT10B, GABARAP,
PSMD8, SAMM50, DDHD1, ELMOD3, TUFT1, BDNF-AS, SEPTIN7, FHIT, MBD6, HDAC3, PRKDC, FBXW9, COMMD9, ALKBH2, RPL14, ABHD13, ACADVL, RPS6, TAX1BP3, LRRC47, MTRR, LARS1, ARIH2, PRPF19, SMC1A,
RFC3, ARHGEF18, VPS13C, MGAT4B, SLC9B1, TMEM208, CDK12, RANBP2, MROCKI, ZNF600, HIF1AN, UBE2G2, RHOG, ZNF121, ACBD3, NDC1, BIRC5, CITED2, USP39, HEY2, TMX3, APOB, SUGT1P3, TMEM120A, ZNF92,
TP53, ISG15, NUDCD3, SLC25A40, PRKCD, ECH1, DDOST, CCDC7, UTP6, CDCA5, RAD51AP2, VTI1A, MED31, GHITM, GALNT4, LRRC23, ZFAND2A, SLC25A17, GTSE1, VASP, MRPS18A, COPS6, ALKBH1, ZNF625, TAMM41,
TK1, ZNF691, TOMM5, PRKCSH, RNF216, OTUD7B, COX17, PATJ, FBXO22, RAB3GAP2, UTP25, SMARCC1, EPG5, ATP5MC3, DDX39A, RNF10, NOC2L, LRWD1, SLC37A3, SRF, MIR3175, OMA1, TM7SF3, RPS7, RRP8,
VPS18, PPP3CC, CCT8, COA3, ZNF425, NAA20, NXPE3, GPS1, FKBP1A, PIH1D2, MAP3K7, ZNF684, RBBP9, TGFBR2, ZNF517, CBR4, ADAP1, GALM, NEDD1, ATP5PO, IBTK, NDUFA9, ALKBH3, ZNF582, TATDN1,
ZBTB24, BATF2, ARL16, CASP8, CPNE1, ITPR2, LARP4, ACADS, HAX1, IARS2, ZNF594, SNRNP48, SAFB2, ARAP1, TRAPPC5, PRIM2, ZNHIT2, BTBD8, CTNNBL1, PPP1R8, GBF1, TBCE, SRPRA, ZNF441, MRPL12,
FBXW11, ZNF493, ERP44, ZNF568, PTDSS2, CYP4V2, ZBTB49, MLLT11, PLD3, BZW2, PPIL4, TRAPPC8, TTC14, CCDC9, LSM4, BAP1, ITGB1BP1, ATM, EEF1G, NIBAN2, NAE1, TCOF1, BMS1P4, METTL23, E2F6,
ACTR3, POLR2F, SMAD4, NOC3L, UBE2J2, CEP97, ZNF616, GIN1, SGO2, AP1G1, ZNF273, DCTN3, ETFRF1, PMS2, ATG14, BORCS5, TSLIG3C, TMED3, RPL8, BIRC2, COQ10A, CARS1, RLIM, GALNT10, GEMIN2,
SEC61G, LHFPL5, CYB5R4, KCTD14, RNF7, CRELD1, DHX34, TMEM14A, DCAF17, SPAG8, LSM6, SEPTIN7P2, COMMD4, KIF15, ERGIC2, TEX10, NFX1, VTRNA1-2, MIR632, LGALS3BP, TNFRSF12A, CEP164, METTL2B, COPS7A, GATC,
VIRMA, ZNF530, ZNF599, ZNF324B, COQ5, NOA1, SNAPIN, GGACT, SARS1, UEVLD, RAF1, KLHL28, UNC93B1, COPB2, PSMG3-AS1, DCUN1D5, EIF3H, TFRC, TM9SF2, NSUN5, PRMT6, PKIG, RETSAT, KLHDC9, ZSWIM6,
EIF3K, WASHC4, ZNF45, SRP19, AMN1, VPS28, GHRL, KCTD13, BRIP1, PTPRG, ANO9, TRAF1, TFF3, ZNF593, ATOSA, IDH3G, DBNL, AGGF1, KIAA1586, FIP1L1, TMEM167B, LUC7L, CCDC40, DDB2, SHKBP1,
GORASP1, NOD1, CFAP263, NSUN3, ZNF268, CLEC16A, LACTB2, AEN, XPO4, TM2D3, VPS53, TMED9, UBE2F, LIAS, PIM3, ATG13, TOLLIP, DRG2, GOLT1A, LIG4, CHTF8, RNF168, ZNF580, CC2D1B, FNTA,
SPSB2, ABT1, ZYX, TFPI, TSLIG3B, ORC5, TATDN3, ESYT3, SNX7, ANO8, ELOA, NDUFB10, DUSP12, AVEN, ZNF776, RPL34, UBE2L3, RAD9B, STARD13, ELMOD2, VPS8, PDP1, SEC31A, ANKS1A, DEPDC7,
FAM114A2, PLEKHA1, JMJD6, EP400, MCRS1, ZNF781, INTS9, NUB1, FTH1, BCLAF1, DRC7, NAT9, DBT, G2E3, ATF2, SCAND3, MTHFD1, DIAPH3, THAP5, TMEM41B, VTA1, CCT7, ESS2, TAB1, HEXB,
DHX8, LITATS1, POLR3H, TAF13, WDR93, GPATCH2, PNPLA2, BUD13, SPA17, CIAPIN1, EFHD2, PRKAB1, NICN1, ESCO1, MIR4664, CLCN3, RPS6KB2, ZNF696, MED6, EXD2, CDCA3, CCDC88A, HSBP1, TRIM24, URB2,
RABL2B, EXOSC9, GOLGA5, EIF3I, ZNF629, SMG7-AS1, ZNF286A, MRPL40, TRNT1, CDK11B, MED1, ZNF12, LYZ, ZNF275, CCDC150, NLE1, SEC13, RNGTT, PEDS1-UBE2V1, BUB3, PRAME, STK24, LEO1, RPP14, CFAP57,
LONP2, EXOSC4, APOBEC3B, IQCB1, TRAFD1, UBE2D1, ZNF485, METTL3, ADH5, DDX18, RRM1, ATAD1, DPP9, AKIP1, TMUB1, DMAP1, MAGOHB, DYNC2I2, CRBN, C1RL, MRPS25, MNAT1, NEU1, GFOD3P, ZNF182,
MARS1, FAF1, ASAH2B, NHP2, ENTREP3, GIT2, NEMF, RAD51B, RPS10, POLR1H, MED10, PPHLN1, UROD, TIPIN, MEPCE, ERI1, PCMT1, TMC4, LINC00265, SDHD, MAFK, PIP4K2C, ARL8B, RSRC2, DQX1,
UBL5, ICMT, MTHFD1L, LYAR, WDR76, MAP3K13, IP6K2, DROSHA, KLHDC3, ZNF266, AGBL2, ASPSCR1, MIOS, TPT1, WASHC2C, WDR19, ZC3H12A, NF1, NUP42, RPS16, SHQ1, CDK5RAP1, TBC1D13, TMEM18, CELF1,
SGO1, GEMIN6, NDUFAB1, RPL36A-HNRNPH2, ZNF761, POLR2J3, ZNF619, RAB1B, CNPY2, GADD45B, EIF2B4, LETM1, COPS9, ANKRD13C-DT, LCLAT1, SLC25A39, SSRP1, MORF4L1, BCDIN3D, GPD1L, ZSCAN16, PWP2, TOMM6, CISD1, NUDT9,
STXBP3, UTP14A, ZNF573, LRRC58, CERT1, DCP1A, POLR2B, TERF2, BIVM, RAB8A, CCDC57, RPL36, SEC23IP, METTL18, CPEB3, RPAP3, RCCD1, TRIM52, SEC14L1, PSPH, SRP14, PDCD10, RNF41, RSPH1, SAAL1,
RAB7A, WWOX, ZNF841, YTHDF3, SYPL1, BICRA, DPM3, AKAP17A, RPS27, HINT1, NOB1, SZT2, DUS1L, IRF5, NDUFA7, CEBPG, RWDD3, GLYR1, ZCCHC7, PPM1F, MOSPD2, ZNF622, PPTC7, PDZD11, TOR1A,
MOB1A, KRI1, FCF1, GRPEL1, SLC25A15, SPIN2B, AASDH, GADD45A, GLRX3, QRSL1, CALU, VPS25, UNC45A, RPPH1, PAK2, HELQ, DHDDS, AKR1B1, CSNK1G1, DCP1B, NPLOC4, PREB, SNHG3, SPATA4, NDOR1,
NIPA2, COG8, POLR2C, ZNF283, PPP2CB, RBM34, RPTOR, RBM12, GTPBP4, CLDND1, NUP210, ZNF257, ZNF675, ITM2C, CCDC69, LZTFL1, NPHP1, ZNF112, CAPZA2, MOAP1, DNAJC24, NOC4L, MRPL44, CHM, FARSA,
MTERF1, DNMBP, YEATS2, XPO5, CGGBP1, ALG5, MRPL38, SNAPC5, RBAK, GEMIN8, CSRNP2, ZDHHC13, ASF1A, CEP83, MAP3K11, SP2, ALPK1, RARS1, ZNF738, TNFSF13, NCOR1, ZAP70, CFAP97, CEACAM1, ATF7IP2,
SLC26A6, DNAJC16, TRPC4AP, ZDHHC23, STT3A, GINS2, CRB3, ZNF837, YIPF5, LNP1, MRPL21, IFFO1, BBS9, TCTN1, LSM3, ALKBH4, OST4, SPRYD3, ZNF432, INO80B-WBP1, MFN1, TFG, PSMA3-AS1, MRPL47, GTF3C5,
PDLIM5, RFC1, MOCOS, ACAD9, SPCS2, NCOA5, DHRS12, ZFP37, GEMIN8P4, ANKRD1, CPSF7, TRMT1, RTCA, SERPINA6, CTTN, RPL38, CSNK1G3, BLOC1S2, DCDC1, PIP4K2A, XRCC4, GORAB, EFCAB7, PRPF38A, PEX14,
COQ3, WDR31, TAF1A, AFG2B, CAMLG, ZNF808, GNPDA2, NOP53, WDR83OS, ARL15, NCAPH2, COQ4, ZNF417, SLC38A6, RAB4B-EGLN2, RDH11, MTPAP, PLPP5, MIR4470, HAUS5, ZNF780A, GABARAPL2, ZNF707, MRPS12, SLC38A9,
YJU2, CDK11A, PRPF3, FANK1, PDCD7, CYRIB, ZNF549, RINT1, MRPL41, TBK1, EPS8L3, UPF1, BOD1L1, ZNF429, TPRKB, ZNF552, HSP90AB1, ZNF350, BRCA2, SMAP1, PHF20L1, EIF2B3, ARHGAP18, HSPA14, FBXL8,
CDK5RAP3, MED9, NUP85, TTF1, SPATA20, COA5, PAK4, SSH3, STX16-NPEPL1, SNU13, DENND1B, BAG4, ZSWIM1, GIPC2, SNHG7, FKBP2, MIS18BP1, FRMD8, ANAPC11, COMMD8, SCNM1, POLR2K, RNF185, RAB5A, RPS29,
UBR7, ZNF512, SLC52A2, SNX9, STK36, VANGL1, CTDSPL2, LRRC49, ZNF772, CCDC43, CSTF3, CPLANE2, MAPK1, UBE2Z, XRCC3, SNW1, KBTBD7, POP5, METTL15, SDHB, DUSP18, TIMELESS, TXNDC17, ZBTB7A, ATP6V0C,
IL10RB, POLR2J4, HINFP, FLVCR1-DT, SEC16A, PROSER1, TMED10, PIGC, GATAD1, STARD3NL, RNF4, CRLF3, GON4L, GOLGA1, ANKS3, DRC4, GPX2, POFUT3, RBM19, DMWD, LARS2, ZMPSTE24, RBSN, ARPC1B, FIBP,
M6PR, ZNF767P, ADPGK, CMTR1, E2F1, TMEM141, AKR1A1, TMEM101, SNF8, ZNF614, THOC2, ZNF800, ZNF674, HSD17B11, GATB, ZNF525, CHD8, KLHL2, ZNF264, PELI1, FADS1, TYMS, SKIC3, MIR4736, PIK3R4,
RBM27, NOL7, DCXR, MRPS10, CCNB1, ZNF234, LLPH, ANAPC2, ZNF625-ZNF20, SMAP2, HNRNPH2, ZNF626, TAF1C, MED17, HGS, APOBEC3C, ASTE1, IMPDH2, THSD1P1, MRPL39, ZNF431, SINHCAF, ARF3, TNFAIP1, RPH3AL,
ZFC3H1, TENT5A, TRIM62, PUS3, SDHC, ANP32E, MRPL28, DANCR, ZCCHC8, ZNF790, SEPTIN7P9, EFNA4, CHMP4C, ZC3H13, CALM1, GNL3L, HECTD3, FAU, TTC33, PARP1, RFC5, SLC25A16, LENG1, OPA1, ZNF557,
PITPNB, SAR1B, UNC50, HLA-E, ITGB1, KIN, TTI1, OSBPL11, RPL29, SLU7, HPS6, ATOX1, PYCR2, LMBR1L, HAUS2, ZNF142, LTO1, PSMD10, UBXN4, TBC1D7, CIRBP, MRPL49, DXO, MDH2, DDB1,
DNAJB2, NDUFS3, CEP135, DCTN2, TOP3B, BRMS1, FAM120AOS, ZNF511, SSNA1, NUDT1, CIAO2A, RAD18, MRM1, FBXO46, ZNF69, MRE11, BRF2, GOLPH3L, TTC23L, EARS2, ANKRD44, RPL35, COPB1, PGS1, NUFIP1,
ETAA1, TXNRD2, PEX12, ZNF16, POLD4, RABGAP1L, ACTL6A, HAT1, ZNF576, OGG1, ENTR1, TNFRSF1A, RSL1D1, WASHC2A, CHERP, FBXO28, SMUG1, SDAD1, ZNF317, CCDC22, MIR4707, RARS2, UCK1, BYSL, RNF121,
CDC16, ZFAND4, TOMM20L, MRM2, CEP41, TNFRSF10B, COPS2, KDM2B, CPAP, MRPL34, PIGM, PNPT1, TBP, ARFRP1, CYB5B, NME1, DUSP11, GOT2, NUDT18, RNASEK, PPID, PTCD1, UBE2V2, IGHMBP2, CPTP,
RPS3A, NUP50, NADSYN1, SYT11, GTF2F2, CARD9, DVL2, FLOT2, LIN7C, NOP10, TBCEL, KBTBD4, RMND1, COQ10B, FRS2, GDAP1, SP3, CHCHD2, FAM151B, CLTB, EXOC1, LRRC27, SWI5, TBC1D15, MMAA,
DOP1A, FPGT, ALG8, CYB561, TP53RK, TYK2, ZPR1, NUP54, PRKD2, ZNF799, MCM6, MFAP3, STK38, SEMA4B, EMC3, SLIRP, FBXL6, NAF1, VMA21, GPCPD1, TMEM35B, NOAZFP, RB1CC1, THUMPD3, RAD21,
RNF123, MRPL2, CCDC51, ANKRD40, PXT1, CREB3, ZNF347, TAF1D, TCTA, EXOSC6, ATP1A1-AS1, TAF2, TACO1, GUSBP4, NXF1, POFUT2, SPATA24, RING1, EEF2KMT, ABCC4, POLQ, DNTTIP2, PRKAG1, YKT6, ATR,
CCT4, E2F4, GPAA1, CPSF1, INO80B, EPN1, SPTY2D1, GTF2F1, NKAP, SNHG20, ZNF43, ZBTB43, CTU2, TNFRSF10D, CHPF2, NUP214, RRP15, TRIAP1, PDIA5, BET1L, ZNF397, MLX, TRMT11, TCF25, CDC42SE1,
HMGN5, DPH1, ZNF786, PDP2, NT5DC2, LTN1, ZNF490, ACSF3, AQR, NDUFS5, DRG1, ZNF23, VPS39, ZBTB25, FANCD2, SPIN3, CEP295, EMC4, PITPNA, MIR1538, NTMT1, RAN, MOGS, BRCA1, DPAGT1,
ZSCAN9, PCDHB2, ZNF3, FCHSD1, LRRC56, RANBP6, FBXW8, COMMD2, SELENBP1, ZNF569, HINT3, DNM1L, SSR2, GTF3A, XRN1, RAB4B, CEPT1, MIR4519, SERPINI1, RRS1, TMEM161B, HSPBAP1, ATP5F1D, ETFA, RHEB,
APPL2, AGL, EDC4, ZNF513, ABHD17A, FBXL20, GALNS, MRPL30, IKZF5, URB1, SPAG5, ZNF280C, ZNF813, ZNF585B, POLR2J, CASP4, ITCH, TTC32, TRAPPC2, RNASEH1-DT, TMEM69, WDR24, TRO, PSMG4, TTLL5,
TUFM, WDPCP, GXYLT1, R3HDM4, INTS5, SLC35G1, ZNF587, CDC73, KAT2A, FAM120B, ZNF589, SERPINA7, OSTM1, NUDT6, HIGD2B, FYCO1, WDR59, AP2S1, AMFR, MRPL36, YJU2B, JRK, DHX40, EDC3, ZFAND2B,
NDUFB6, WDFY1, SURF1, NDUFV1, PGBD1, TMX4, RAP2C, THAP1, MCAT, RABAC1, DHRS1, PCSK7, SLC38A7, PSMD6, SEC22B, ID2, KLHDC2, FBXW4, ULK4, UBALD1, MCOLN1, DERA, ZCRB1, MANSC1, MCM4,
OSBPL7, IFT46, INTS1, ASCC2, PSMA3, ACSL3, PIGY, CTU1, STOML1, AREL1, USP11, SEPHS2, RABL2A, SNRNP27, PSMD12, GSTCD, EFCAB11, HNRNPUL1, EEF1AKMT2, NGEF, ZNF224, KIF23, KIAA0825, TTLL4, COCH,
SGPL1, CCDC39, TCEA1, FEM1B, TRAPPC4, BET1, KXD1, SLC36A1, USP24, SDF2L1, GEMIN5, GPR160, BABAM1, G6PC3, TCHP, ZNF160, GPATCH4, EPB41L5, U2AF1, ZNF652, CIB2, UTP23, SPATA7, GNPTG, MRPL33,
PSEN1, DDX47, SMC2, RPL24, IFT38, PSMC3IP, TBC1D23, MIEF1, FASTKD3, NELFB, ACOX1, ZC3HC1, RRP7A, CTNNB1, TBCCD1, CNDP2, ZNF48, RPL26L1, ZNF461, TTC17, GAS2L3, EIF3G, UTP4, COPG2, SLC12A4,
ITPR1, ANP32B, CCDC191, SPCS3, ZBED8L, TAF1B, PLEKHM1P1, POLR2G, ERN1, SP100, COPS3, ANKRD20A5P, WRAP73, NDUFA10, ZNF84, BLOC1S4, ZNF783, TRIM56, NUP58, MAPKAP1, MED21, ISG20, GRSF1, ZNF611, GLI4,
NAA60, TMEM67, CHMP2B, SURF4, KIAA1143, VPS11, DENND4B, FKTN, INTS12, TTLL1, DPH7, ZFP41, CLASRP, DHX33, TOMM22, PRPF18, FAM86HP, MRPS23, KDELR2, SCAMP3, MAPK14, FAM86DP, FAM3C, TIMM8B, TGDS,
KCTD5, MIR3928, ERCC5, ZFP14, PARN, HAAO, MECR, EEF1A2, ZNF235, FAHD1, INPP5D, ZDHHC4, ATG4A, SEPTIN10, RMDN3, ABHD10, BCKDK, FTL, RPS15, TTC21A, SELENOS, ACTL8, BTG1, ANTKMT, IFT81,
MEST, SPTLC1, TRIP4, EIF3D, PLPBP, UPF2, CHMP2A, RNPC3, ZSCAN32, ATP1A1, ZNF692, SESN2, ZNF26, ARFGAP1, ZNF138, IPPK, TRAIP, CDC37, MAP3K20, RPS26, CCT6B, SYNCRIP, SLC30A9, UBE2A, LOH12CR2,
RPS15A, NAT14, FKBP1A-SDCBP2, SKAP2, ICA1L, PTGR2, BUB1B, SYAP1, SCAP, YIPF1, FPGT-TNNI3K, REPS1, ZNF396, RBM45, COX5B, AP4M1, SAP30L-AS1, SLC38A10, ADAM22, PRR14L, ZNF91, NSUN6, ZNF214, TOR1B, SRSF10,
AP1M1, ORMDL3, TXNDC12, TBCC, PARK7, RAB24, EYA3, NAXD, ZMAT5, RAD51C, DEF6, TMEM25, UBAC1, ZNF789, MRPL22, RPS3, ZBTB26, PARL, FADD, DDX24, MED4, PPP1R16A, IFT22, VPS33B, C2CD5,
FCHO2, FAM86EP, SELENOO, WASHC3, CAPZB, NR2C2AP, TRAPPC1, PUM3, MRPS14, PFDN5, MBTPS2, CDK4, ANAPC10, RPS19, EEF2, ZNF30, ATP5ME, SRSF9, RAD52, RPL36AL, DUS2, MAP2K5, RCHY1, SUPT7L, PHLDA1,
MZT1, CST3, GLTP, SPATA6, ELAC1, NBAS, MUL1, MSRB1, GNAL, OGA, RPS19BP1, METAP2, RPS6KA4, JAK3, TTC27, PIH1D1, EIF4EBP2, MAPKAPK3, AP2B1, NOM1, AKIRIN1, SYCE3, MIPEP, ZNF44, HAGH,
ABHD3, RPS27L, SCAF4, GNPTAB, NUP133, NUP43, PCID2, ABCB7, ECSIT, RALA, ZNF829, SMG8, KRT8, ARRDC2, ZNF621, AADAT, YAE1, POGLUT1, BOP1, GNB1, ANGEL1, RBM28, DHX37, DHX38, WAPL,
RPL7A, SPC25, MCMBP, CDC27, SIRT4, PEDS1, SLC7A5P2, GMIP, NECAP2, IMPACT, FANCL, TEFM, ERICH1, ZNF180, NUDT13, RAP1B, MED30, MRPL51, MAGEH1, SNHG6, GNAI3, NME1-NME2, RPL23AP7, UBA2, CRTC2,
KRABD4, SPG11, ULK3, TIMM10B, AP1B1, HSD17B12, CHUK, SERPINH1, NSA2, UBE2F-SCLY, ALG13, PGAP6, PMS2P3, CEP152, ARMCX5-GPRASP2, YIPF3, BTF3L4, NUP93, NSMCE4A, MYL6B, CCDC71, GANAB, ZKSCAN1, HAUS6, IQGAP3,
CENPP, METTL14, NTHL1, KANSL3, NDUFA5, NOP58, APOA2, ZNF815P, ATP6V1E1, POM121C, RAD23A, ANKRD18DP, CLNS1A, SF3B5, SLC25A51, SREK1IP1, COX16, FDPS, SETD6, HES6, SLC1A5, ZNF197, POLDIP2, PREP, PHAX,
ZBTB40, CYB5R5, ODF2, ZNF883, COG6, CCDC121, ATP5MK, BLOC1S1, CFAP53, APLP2, ZNF830, METTL2A, STX18, ZNF85, SLC60A2, PHF14, MARCHF8, SNAPC2, APOC2, STOML2, NOP2, DAGLB, LRRC57, NAA38, PRMT9,
MARS2

Experiment (factor, cell type, genome): ELF1 HEPG2 HG19
